Gene list: Pfeiffer syndrome
Species: Homo sapiens
Database: Enrichr library Rare Diseases AutoRIF ARCHS4 Predictions
Set type: genes associated with a disease
Resource: https://amp.pharm.mssm.edu/geneshot/

Genes (200):
FGL1, ADH1A, AFM, SNX33, CPB2, C4BPA, VAV2, SERPINC1, CYP2C9, CFH, SORBS3, PTPRS, TIMP2, AMBP, C2orf72, TNS2, LAMB1, ABL1, ORM1, TDO2, SASH1, PC, HDLBP, C8B, CYP4A11,
CFHR2, LAMP1, DKK3, HPD, ATN1, SERPINA1, GPC1, MAOB, C9, SH3PXD2A, PLEKHM2, LSS, MRAS, HAO1, ASGR2, SERPING1, FGB, A2M, MXRA7, F11, PXDC1, ITGB5, APOH, PRODH2, LRP1,
SLC22A1, MTND4P20, ZCCHC24, MTSS2, CFHR5, MST1P2, DAG1, SEMA4G, DPYS, ARHGEF11, PTK7, CD81, NDST1, C1S, ARHGEF17, FKBP9, GJB1, ORM2, SREBF2, CNOT12, SERPINF2, FSTL1, NECTIN2, HPX, MAT1A,
MRC2, FTCD, ANG, APOA5, KANK2, UGT2B10, C1R, COL18A1, CHPF, ARG1, F2, MST1, ARHGAP35, LRP5, OAF, PALM2AKAP2, LAMB2, PCOLCE, PROC, HGFAC, C8A, SH3PXD2B, NFE2L1, C2, ADCY6,
SERPIND1, ACSM5, SAA4, CYP2E1, COL5A2, RRBP1, MMP15, ADGRA2, LAMC1, SLC38A3, LDHD, NUCB1, SERPINA4, FGA, ALDH4A1, NOMO1, SLC39A14, MXRA8, CYP2C8, PIP5K1C, MLXIPL, TF, MEGF8, ATRN, ARHGEF10L,
SLC22A7, F7, SLC25A47, SKI, GLUD1, G6PC1, ADH1B, TAOK2, PLG, H6PD, C4A, ALB, F9, TMEM63B, C4B, TSPAN9, APOC4-APOC2, CDC42BPB, DDR2, ITIH4, PTPRM, SLCO1B1, SLC39A7, NID1, SPTBN1,
BCL2L2, INF2, TNS3, PLXNA1, ITIH1, DVL3, COL16A1, SLC12A4, DAB2IP, AGT, ABCG8, BOK, HTRA1, FKBP10, UGT1A4, AGXT, ITIH2, C3P1, AOX1, CTIF, SPTAN1, SEC16B, CFI, HPR, ATP2A2,
EFEMP2, EPHX1, KIF1C, SERPINH1, UGT2B7, C3, ITIH3, VTN, MAP4, ZC3H7B, ADH6, KNG1, ABCB11, EMILIN1, SERPINF1, TTYH3, CLIP2, SELENON, HSD17B6, PDGFRB, CFB, SELENOP, SLC2A2, ANGPTL3, PAH
